# virulence: decreased (mannan)

Organism: Candida albicans SC5314
Source: Candida Genome Database phenotype annotations

Genes whose perturbation gives this phenotype (1):
- MNN24 (Mnn24p): null, homozygous diploid, classical genetics, mutant allow increased survival time of larvae PMID:23633946

Parent terms: is a virulence: decreased
